Organism: Homo sapiens
Source: Harmonizome dataset DISEASES Experimental Gene-Disease Association Evidence Scores
Set type: disease
Association: gene-disease associations by integrating evidence from experimental studies
Measurement: genetic association by data aggregation from genome-wide association and other genetic association studies

Genes (233):
MUC2, GSTCD, ZPBP2, NOTCH4, IKZF3, DSP, TERT, INTS12, MFAP2, PBX2, TSLP, MAPT, CHI3L1, CRB1, STAC2, IKZF4, SLC30A8, LRRC34, TNS1, DPP9, TWIST2, USP38, IL33, HLA-DQA2, TOP2A,
IVD, HTR4, CFDP1, FAM13A, CCDC38, CDK2, ADAM19, NCR3, ZSCAN31, ZKSCAN3, HLA-DPA1, HNMT, ADGRG6, IL18R1, IL33R, NRG1, MAGEE1, RAB4B, HLA-DOA, PYHIN1, SMAD3, GSDMA, ATP11A, ARMC2, AZGP1P1,
LINC02869, ANTXR1, C1orf53, IL2RB, ORMDL3, STN1, SUMF1, EMSY, HLA-DQA1, SPATA9, IL6R, MRPS6, MECOM, PDE4D, FTO, PTCH1, TUSC3, PID1, DENND1B, ASB1, GAB1, DMRTB1, LDB2, DAAM2, RORA,
THSD4, HHIP, GSDMB, HYKK, CD96, OR5V1, IL13, ARHGEF38, CHRNA5, DEPTOR, MSH6, SLC22A5, WWOX, TSPYL1, CDYL, CDC123, RAD50, TSPYL4, ST8SIA2, PLCE1, PRKAA2, ANXA5, PRKG1, RBM19, CCDC91,
BICD1, SYNE2, TET2, ERO1B, CHCHD2P9, SVEP1, ADCY2, SPATA13, MAP3K2, LY6G6F, NT5DC1, DCDC2, PCDH8, KYAT3, MICB, PTPRD, ZNF462, TMEM163, DLG2, RARB, KCNMA1, PCDH15, TAF7, IREB2, SPATS2L,
CTNNA3, SNURF, RIPOR2, AKAP13, ITGA1, PLXNA4, VPS53, FBXO38, CALN1, SCG3, PPP1R14C, CARINH, COL1A2, VAT1L, CHRNA3, MARCHF5, LRMDA, FMO4, ARHGEF10, SLC24A3, PDZRN3, ACKR3, DCLK1, PGBD1, ADARB1,
ZNF665, DNAJC1, CNIH3, ACO1, ZNF28, DEUP1, SNRPF, APP, PCDH9, MMP15, CIMIP1, TRIM71, NWD2, C15orf32, DKK2, NDFIP1, SNTG1, ZNF644, PDIA4, ANXA2, RAB5B, SLC16A10, ANK1, RHBDD1, SEZ6L,
KCNS3, DLEU1, SCAND3, TRIM27, SRP72, CDH23, NID2, LRRC9, PDE9A, VSIR, ADARB2, LCE3C, NTN4, TBCK, TMEM72, CTNND2, TBXT, AGL, CBLN2, GNGT1, MPP7, KANSL1, RPL10AP3, USP15, PRKCE,
WDR11, WNT3, MLLT3, PTPRH, SEMA3D, SEMA7A, GTF2H4, ITPR1, SOX30, HNF1B, SECTM1, CDRT4, MAVS, MAP3K13, KANK1, NUCKS1, S100B, CSMD1, CPO, DUSP23, DENND1A, ABT1, TRPM8, HERC5, COL22A1,
CNTLN, SEPTIN9, ZNF311, SYT10, GSTO2, TRPC6, KCNH5, FHIT

Gene list: lung disease
A lower respiratory tract disease in which the function of the lungs is adversely affected by narrowing or blockage of the airways resulting in poor air flow, a loss of elasticity in the lungs that produces a decrease in the total volume of air that the lungs are able to hold, and clotting, scarring, or inflammation of the blood vessels that affect the ability of the lungs to take up oxygen and to release carbon dioxide. (Human Disease Ontology, DOID_850)
